# ventriculomegaly - cystic kidney disease

Organism: Homo sapiens
Source: Alliance of Genome Resources disease annotations
Evidence codes: IAGP association of genotype and phenotype

A syndrome characterized by onset in utero of dilated cerebral ventricles and microscopic renal tubular cysts that has material basis in homozygous or compound heterozygous mutation in the CRB2 gene on chromosome 9q33.3.

Associated genes (1):
- CRB2 (crumbs cell polarity complex component 2): implicated, IAGP

Identifier: DOID:0111625
Synonyms: congenital nephrosis-cerebral ventriculomegaly syndrome; cystic kidney disease with ventriculomegaly; VMCKD
Parent terms: is a autosomal recessive disease; is a hydrocephalus; is a syndrome; is a cystic kidney disease; is a Ventriculomegaly
